Gene list: MP:0005458 increased percent body fat/body weight
Species: Mus musculus
Database: Enrichr library MGI Mammalian Phenotype 2017
Set type: genes associated with a phenotype

Genes (45):
- Gpm6a (glycoprotein m6a)
- Adipor1 (adiponectin receptor 1)
- Gpr37 (G protein-coupled receptor 37)
- Gpr12 (G-protein coupled receptor 12)
- Drd3 (dopamine receptor D3)
- Lepr (leptin receptor)
- Retsat (retinol saturase (all trans retinol 13,14 reductase))
- Camk2b (calcium/calmodulin-dependent protein kinase II, beta)
- Camkk2 (calcium/calmodulin-dependent protein kinase kinase 2, beta)
- Grm8 (glutamate receptor, metabotropic 8)
- Cep19 (centrosomal protein 19)
- Kdm3a (lysine (K)-specific demethylase 3A)
- Ar (androgen receptor)
- Ghr (growth hormone receptor)
- Mc4r (melanocortin 4 receptor)
- Zeb1 (zinc finger E-box binding homeobox 1)
- Prep (prolyl endopeptidase)
- Foxo1 (forkhead box O1)
- CCL13
- Lep (leptin)
- Col2a1 (collagen, type II, alpha 1)
- Arl6 (ADP-ribosylation factor-like 6)
- Nhlh2 (nescient helix loop helix 2)
- Ppargc1a (peroxisome proliferative activated receptor, gamma, coactivator 1 alpha)
- Oprm1 (opioid receptor, mu 1)
- Ldlr (low density lipoprotein receptor)
- Bsx (brain specific homeobox)
- Pyy (peptide YY)
- C1qtnf9 (C1q and tumor necrosis factor related protein 9)
- Adra1b (adrenergic receptor, alpha 1b)
- Lrrn3 (leucine rich repeat protein 3, neuronal)
- Terf2ip (telomeric repeat binding factor 2, interacting protein)
- Npy1r (neuropeptide Y receptor Y1)
- Mmp14 (matrix metallopeptidase 14 (membrane-inserted))
- Clock (clock circadian regulator)
- Il1r1 (interleukin 1 receptor, type I)
- Htr2c (5-hydroxytryptamine (serotonin) receptor 2C)
- Ncor2 (nuclear receptor co-repressor 2)
- Brs3 (bombesin-like receptor 3)
- Rdh16 (retinol dehydrogenase 16)
- Sat1 (spermidine/spermine N1-acetyl transferase 1)
- Adipoq (adiponectin, C1Q and collagen domain containing)
- Il18 (interleukin 18)
- a (nonagouti)
- Mc3r (melanocortin 3 receptor)
